# synapse organization

Organism: Homo sapiens
Source: Harmonizome dataset GO Biological Process Annotations 2015
Set type: biological process

A process that is carried out at the cellular level which results in the assembly, arrangement of constituent parts, or disassembly of a synapse, the junction between a neuron and a target (neuron, muscle, or secretory cell). (Gene Ontology, GO_0050808)

Genes (110):
- NRDC (nardilysin convertase)
- SLC9A6 (solute carrier family 9 member A6)
- PCDHB5 (protocadherin beta 5)
- COL4A5 (collagen type IV alpha 5 chain)
- LRRTM1 (leucine rich repeat transmembrane neuronal 1)
- SLITRK6 (SLIT and NTRK like family member 6)
- NRG1 (neuregulin 1)
- NLGN3 (neuroligin 3)
- UNC13A (unc-13 homolog A)
- MYO5A (myosin VA)
- CTNNB1 (catenin beta 1)
- SNCB (synuclein beta)
- DNER (delta/notch like EGF repeat containing)
- CACNG2 (calcium voltage-gated channel auxiliary subunit gamma 2)
- ACHE (acetylcholinesterase (Yt blood group))
- PCDHB3 (protocadherin beta 3)
- SEZ6L (seizure related 6 homolog like)
- PCDHB2 (protocadherin beta 2)
- CACNB1 (calcium voltage-gated channel auxiliary subunit beta 1)
- MUSK (muscle associated receptor tyrosine kinase)
- UNC13B (unc-13 homolog B)
- CACNB3 (calcium voltage-gated channel auxiliary subunit beta 3)
- NFASC (neurofascin)
- FGFR2 (fibroblast growth factor receptor 2)
- CACNA2D2 (calcium voltage-gated channel auxiliary subunit alpha2delta 2)
- SNTA1 (syntrophin alpha 1)
- DOK7 (docking protein 7)
- DNM3 (dynamin 3)
- CLSTN3 (calsyntenin 3)
- POU4F1 (POU class 4 homeobox 1)
- ALS2 (alsin Rho guanine nucleotide exchange factor ALS2)
- PCDHB11 (protocadherin beta 11)
- SEMA3E (semaphorin 3E)
- LAMB2 (laminin subunit beta 2)
- CHRNA1 (cholinergic receptor nicotinic alpha 1 subunit)
- ANK3 (ankyrin 3)
- PCDHB10 (protocadherin beta 10)
- WNT7A (Wnt family member 7A)
- FBXO45 (F-box protein 45)
- SPTBN2 (spectrin beta, non-erythrocytic 2)
- NLGN4X (neuroligin 4 X-linked)
- TSC1 (TSC complex subunit 1)
- SNCA (synuclein alpha)
- CADM1 (cell adhesion molecule 1)
- CDK5 (cyclin dependent kinase 5)
- NTRK2 (neurotrophic receptor tyrosine kinase 2)
- NRCAM (neuronal cell adhesion molecule)
- PLXND1 (plexin D1)
- NRXN3 (neurexin 3)
- LRRC4 (leucine rich repeat containing 4)
- TNR (tenascin R)
- COL4A1 (collagen type IV alpha 1 chain)
- MECP2 (methyl-CpG binding protein 2)
- APP (amyloid beta precursor protein)
- DBNL (drebrin like)
- AFG3L2 (AFG3 like matrix AAA peptidase subunit 2)
- DRD2 (dopamine receptor D2)
- NRXN2 (neurexin 2)
- NLGN2 (neuroligin 2)
- CACNB2 (calcium voltage-gated channel auxiliary subunit beta 2)
- PAK1 (p21 (RAC1) activated kinase 1)
- CACNB4 (calcium voltage-gated channel auxiliary subunit beta 4)
- SNCG (synuclein gamma)
- DVL1 (dishevelled segment polarity protein 1)
- LRRK2 (leucine rich repeat kinase 2)
- SEZ6 (seizure related 6 homolog)
- CACNA1S (calcium voltage-gated channel subunit alpha1 S)
- RAB39B (RAB39B, member RAS oncogene family)
- ATP2B2 (ATPase plasma membrane Ca2+ transporting 2)
- NLGN4Y (neuroligin 4 Y-linked)
- TNC (tenascin C)
- DACT1 (dishevelled binding antagonist of beta catenin 1)
- NRXN1 (neurexin 1)
- F2R (coagulation factor II thrombin receptor)
- LRRTM2 (leucine rich repeat transmembrane neuronal 2)
- PDZRN3 (PDZ domain containing ring finger 3)
- MYO6 (myosin VI)
- GPHN (gephyrin)
- PCDHB6 (protocadherin beta 6)
- GJA10 (gap junction protein alpha 10)
- SPOCK2 (SPARC (osteonectin), cwcv and kazal like domains proteoglycan 2)
- CDH1 (cadherin 1)
- FARP1 (FERM, ARH/RhoGEF and pleckstrin domain protein 1)
- WNT7B (Wnt family member 7B)
- SHANK1 (SH3 and multiple ankyrin repeat domains 1)
- PCDHB13 (protocadherin beta 13)
- PCDHB4 (protocadherin beta 4)
- DRD1 (dopamine receptor D1)
- SHANK2 (SH3 and multiple ankyrin repeat domains 2)
- CHAT (choline O-acetyltransferase)
- LRP4 (LDL receptor related protein 4)
- KLK8 (kallikrein related peptidase 8)
- PAK3 (p21 (RAC1) activated kinase 3)
- P2RX2 (purinergic receptor P2X 2)
- GNPAT (glyceronephosphate O-acyltransferase)
- PTEN (phosphatase and tensin homolog)
- PALM (paralemmin)
- SHANK3 (SH3 and multiple ankyrin repeat domains 3)
- PCDHB9 (protocadherin beta 9)
- PCDHB14 (protocadherin beta 14)
- GPM6A (glycoprotein M6A)
- KY (kyphoscoliosis peptidase)
- NLGN1 (neuroligin 1)
- AGRN (agrin)
- PCDHB16 (protocadherin beta 16)
- CACNA1A (calcium voltage-gated channel subunit alpha1 A)
- ERBB2 (erb-b2 receptor tyrosine kinase 2)
- NEDD4 (NEDD4 E3 ubiquitin protein ligase)
- ZC4H2 (zinc finger C4H2-type containing)
- ELFN1 (extracellular leucine rich repeat and fibronectin type III domain containing 1)

Link: http://amigo.geneontology.org/amigo/term/GO:0050808
